Gene set: RMEV(WBbt:0005021)
Species: Caenorhabditis elegans
Database: WormEnrichr library Anatomic Associations WormBase 2018
Set type: genes associated with an anatomical structure

Genes (26):
unc-46, avr-15, lim-4, pdf-1, rig-6, unc-25, unc-47, pdfr-1, nhr-67, glr-5, sox-2, cam-1, wrk-1, dsh-1, vav-1, snf-11, msi-1, mod-1, ntr-2, add-1, rig-4, unc-9, madd-4, srab-4, acr-14,
cwn-2
